Organism: Homo sapiens
Source: miEAA, NPInter mature

microRNAs (17):
- hsa-miR-124-3p
- hsa-miR-126-3p
- hsa-miR-186-3p
- hsa-miR-192-3p
- hsa-miR-2116-3p
- hsa-miR-215-5p
- hsa-miR-296-3p
- hsa-miR-331-3p
- hsa-miR-369-3p
- hsa-miR-4279
- hsa-miR-487b-3p
- hsa-miR-506-3p
- hsa-miR-607
- hsa-miR-615-3p
- hsa-miR-873-5p
- hsa-miR-885-3p
- hsa-miR-98-5p

microRNA set: PLXNB2
